GO term: positive regulation of nitric oxide-cGMP mediated signal transduction
Species: Bos taurus
Database: Gene Ontology annotations
Description: Any process that increases the rate, frequency or extent of nitric oxide-cGMP mediated signal transduction.
Identifier: GO:0141150
Parent terms: is a regulation of nitric oxide-cGMP mediated signal transduction; is a positive regulation of intracellular signal transduction
Regulates: positively regulates nitric oxide-cGMP-mediated signaling
Aspect: biological process
Evidence codes: IEA electronic annotation

Genes annotated directly (2):
- SCARB1 (scavenger receptor class B member 1): involved in, IEA
- DDAH1 (dimethylarginine dimethylaminohydrolase 1): involved in, IEA
